negative regulation of glycoprotein metabolic process
Mus musculus, miEAA, miRPathDB GO Biological process mature

microRNAs (1):
- mmu-miR-133b-3p
